Cell type: Splat_432, allen brain
Species: Homo sapiens
Database: Human Reference Atlas ASCT+B tables
Located in: brain
Organ: allen brain
References: Siletti, Kimberly et al. 2022. "Transcriptomic diversity of cell types across the adult human brain." bioRxiv. https://doi.org/10.1101/2022.10.12.511898; https://doi.org/10.1101/2022.10.12.511898

Gene markers (1):
- HDC (histidine decarboxylase)
